Organism: Homo sapiens
Source: CellMarker 2.0
Tissue: Vagina
Condition: Vulvar squamous cell carcinoma

Marker genes (2):
- CD3: experiment (PMID 31481117)
- FOXP3 (forkhead box P3): experiment (PMID 31481117)

Cell type: Regulatory T(Treg) cell, Vagina, Vulvar squamous cell carcinoma
Cell Ontology: CL:0000815
Papers: High numbers of activated helper T cells are associated with better clinical outcome in early stage vulvar cancer, irrespective of HPV or p53 status. Journal for immunotherapy of cancer 2019 (PMID 31481117)
